alpha-2 macroglobulin receptor activity
Bos taurus, Gene Ontology annotations

Combining with alpha-2 macroglobulin and delivering alpha-2 macroglobulin into the cell via receptor-mediated endocytosis.

Identifier: GO:0016964
Parent terms: is a cargo receptor activity
Aspect: molecular function
Evidence codes: IEA electronic annotation

Genes annotated directly (1):
- LRP1 (LDL receptor related protein 1): enables, IEA
